regulation of lipid storage
Rattus norvegicus, Gene Ontology annotations

Any process that modulates the rate, frequency or extent of lipid storage. Lipid storage is the accumulation and maintenance in cells or tissues of lipids, compounds soluble in organic solvents but insoluble or sparingly soluble in aqueous solvents. Lipid reserves can be accumulated during early developmental stages for mobilization and utilization at later stages of development.

Identifier: GO:0010883
Parent terms: is a regulation of cellular process
Regulates: regulates lipid storage
Child terms with annotated genes: positive regulation of lipid storage (24); regulation of cholesterol storage (19); negative regulation of lipid storage (21); regulation of triglyceride storage (3)
Aspect: biological process
Evidence codes: IBA biological aspect of ancestor; IEA electronic annotation; ISO sequence orthology

Genes annotated directly (6):
- Nr1h3 (nuclear receptor subfamily 1, group H, member 3): involved in, IBA
- Nr1h2 (nuclear receptor subfamily 1, group H, member 2): involved in, IBA
- Sirt1 (sirtuin 1): involved in, ISO
- Alkbh7 (Alkbh7 RNA demethylase): involved in, IEA; ISO
- Fto (FTO, alpha-ketoglutarate dependent dioxygenase): involved in, IBA; ISO
- Mest (mesoderm specific transcript): involved in, ISO

Further genes annotated to more specific terms (42):
Ttc39b, ENSRNOG00000070329, Cd36l1, Ppara, Scarb1, Taok3, LOC134486712, Ces1d, Nfkbia, Mir146a, Plin5, Abcg1, Lep, Trem2, Acacb, Mir144, Mup4l1, Ikbke, Msr1, Fxn, Vstm2a, Mir138-2, Ptpn2, Apob, Hilpda,
C3, Ttc39d, Ehd1, Mir10b, Nfkb1, Pparg, Pla2g10, Zc3h12a, Crp, Lpl, Mir34a, Mir138-1, Srebf2, Itgb3, Itgav, Cd36, Clstn3
